Structure: intestine (part 1 of 4)
Species: Mus musculus
Database: Alliance of Genome Resources curated wild-type expression
Identifier: EMAPA:32874
Synonyms: bowel
Parent terms: part of alimentary system; part of gut
Child terms with annotated genes: large intestine (2487); small intestine (2737); intestine mesenchyme (154); intestine epithelium (410); crypt of lieberkuhn (90); intestine mucosa (248); intestine muscularis (41); intestine wall (420); intestine vascular element (8)
Aspect: anatomical structure
Further genes annotated only to more specific terms: 2631

Genes expressed here (2219):
- 0610005C13Rik: (TS28, RT-PCR) PMID:29716997
- 1500026H17Rik: (TS28, RT-PCR) PMID:29716997
- 1700012B09Rik: (TS26, RT-PCR) PMID:28666954
- 1700021F13Rik: (TS25, RT-PCR) PMID:36318802
- 1810034E14Rik: (TS28, RT-PCR) PMID:29716997
- 1810041H14Rik: (TS28, RT-PCR) PMID:29716997
- 2010001A14Rik: (TS28, RT-PCR) PMID:29716997
- 2310043M15Rik: (TS28, RT-PCR) PMID:29716997
- 2810030D12Rik: (TS28, RT-PCR) PMID:29716997
- 4732463B04Rik: (TS28, RT-PCR) PMID:29716997
- 4732465J04Rik: (TS28, RT-PCR) PMID:29716997
- 4930447C04Rik (RIKEN cDNA 4930447C04 gene): (TS28, RT-PCR) PMID:15703187
- 4930481A15Rik: (TS28, RT-PCR) PMID:29716997
- 9030622O22Rik: (TS20, RT-PCR) PMID:24939938; (TS28, RT-PCR) PMID:24939938
- 9130024F11Rik: (TS22, RNA in situ) PMID:17953485; (TS22, RNA in situ) PMID:14681479
- A330033J07Rik: (TS28, RT-PCR) PMID:29716997
- Aacs: (TS22, RNA in situ) PMID:14681479
- Aadat: (TS22, RNA in situ) PMID:14681479
- Aatf: (TS22, RNA in situ) PMID:14681479
- Abat (4-aminobutyrate aminotransferase): (TS22, RNA in situ) PMID:14681479
- Abca1: (TS26, western) PMID:24293640
- Abca12: (TS28, RT-PCR) PMID:24293640
- Abca3: (TS28, western) PMID:17142808
- Abcb8: (TS22, RNA in situ) PMID:14681479
- Abcc4: (TS22, RNA in situ) PMID:14681479
- Abcc5: (TS22, RNA in situ) PMID:14681479
- Abcc9: (TS22, RNA in situ) PMID:14681479
- Abcd1: (TS28, northern) PMID:10504404
- Abcd2 (ATP-binding cassette, sub-family D member 2): (TS28, RT-PCR) PMID:10504404
- Abcd3: (TS28, northern) PMID:10504404; (TS22, RNA in situ) PMID:14681479
- Abcd4: (TS28, northern) PMID:10504404
- Abcf2: (TS22, RNA in situ) PMID:14681479; (TS24, RNA in situ) PMID:15226823
- Abcg2: (TS22, RNA in situ) PMID:14681479
- Abhd2: (TS28, northern) PMID:15721306
- Abl1: (TS22, RNA in situ) PMID:14681479
- Abl2: (TS26, RT-PCR) PMID:35874829
- Abracl: (TS22, RNA in situ) PMID:14681479
- Abt1: (TS22, RNA in situ) PMID:14681479
- Acaa2: (TS22, RNA in situ) PMID:14681479
- Acaca: (TS22, RNA in situ) PMID:14681479
- Acad8: (TS22, RNA in situ) PMID:14681479
- Acad9: (TS22, RNA in situ) PMID:14681479
- Acadl: (TS22, RNA in situ) PMID:14681479
- Acadm: (TS22, RNA in situ) PMID:14681479
- Acadsb: (TS22, RNA in situ) PMID:14681479; (TS28, RT-PCR) PMID:15939374
- Acat2: (TS22, RNA in situ) PMID:14681479
- Ache (acetylcholinesterase): (TS22, RNA in situ) PMID:14681479
- Acly: (TS22, RNA in situ) PMID:14681479
- Aco1: (TS22, RNA in situ) PMID:17626619; (TS22, RNA in situ) PMID:14681479
- Aco2: (TS22, RNA in situ) PMID:17626619; (TS22, RNA in situ) PMID:14681479
- Acot1: (TS22, RNA in situ) PMID:14681479
- Acot2: (TS22, RNA in situ) PMID:14681479
- Acot3: (TS22, RNA in situ) PMID:14681479
- Acox1 (acyl-Coenzyme A oxidase 1, palmitoyl): (TS25, RT-PCR) PMID:22154759; (TS28, northern) PMID:10504404; 3 more
- Acp1: (TS22, RNA in situ) PMID:14681479
- Acsl1: (TS22, RNA in situ) PMID:14681479
- Acsl3 (acyl-CoA synthetase long-chain family member 3): (TS22, RNA in situ) PMID:14681479
- Acsl5: (TS22, RNA in situ) PMID:14681479
- Acsm3: (TS22, RNA in situ) PMID:14681479
- Acss1: (TS22, RNA in situ) PMID:14681479
- Acss2: (TS22, RNA in situ) PMID:14681479
- Acta2: (TS28, western) PMID:9636077; (TS22, western) PMID:12921739; 3 more
- Actc1: (TS22, RNA in situ) PMID:14681479
- Actr3: (TS28, northern) PMID:18035060
- Acvr2a: (TS21, RNA in situ) PMID:7821227
- Acvr2b: (TS21, RNA in situ) PMID:7821227
- Adamts1 (ADAM metallopeptidase with thrombospondin type 1 motif 1): (TS22, RNA in situ) PMID:14681479
- Adamts18: (TS28, RT-PCR) PMID:27638769
- Adamts5: (TS22, RNA in situ) PMID:14681479
- Adamts9: (TS25, RNA in situ) PMID:15939373; (TS22, RNA in situ) PMID:15939373
- Adamtsl2: (TS25, RNA in situ) PMID:17509843; (TS24, immunohistochemistry) PMID:17509843
- Adamtsl4: (TS28, RT-PCR) PMID:12706885
- Adar: (TS22, RNA in situ) PMID:14681479
- Adarb2: (TS22, RNA in situ) PMID:14681479
- Adat1: (TS22, RNA in situ) PMID:14681479
- Adcy1: (TS22, RNA in situ) PMID:14681479
- Adcy2: (TS22, RNA in situ) PMID:14681479
- Adcy3: (TS22, RNA in situ) PMID:14681479
- Adcy4: (TS22, RNA in situ) PMID:14681479
- Adcy5: (TS22, RNA in situ) PMID:14681479
- Adcy7 (adenylate cyclase 7): (TS22, RNA in situ) PMID:14681479
- Adgre1: (TS23, immunohistochemistry) PMID:9560474; (TS24, immunohistochemistry) PMID:17576138
- Adgrg1: (TS24, RNA in situ) PMID:15226823
- Adh1: (TS22, RNA in situ) PMID:14681479; (TS24, RNA in situ) PMID:8892527
- Adh5: (TS22, RNA in situ) PMID:14681479
- Adi1: (TS22, RNA in situ) PMID:14681479
- Adipor1: (TS20, RNA in situ) PMID:15939384; (TS23, RNA in situ) PMID:15939384
- Adipor2: (TS24, RNA in situ) PMID:15226823; (TS20, RNA in situ) PMID:15939384
- Adk (adenosine kinase): (TS22, RNA in situ) PMID:14681479
- Adm: (TS28, RT-PCR) PMID:24123312; (TS20, immunohistochemistry) PMID:9724050; 1 more
- Adora2b: (TS21, immunohistochemistry) PMID:12798294
- Adsl: (TS22, RNA in situ) PMID:14681479
- Adss2 (adenylosuccinate synthase 2): (TS22, RNA in situ) PMID:14681479
- Aebp1: (TS22, RNA in situ) PMID:14681479; (TS24, immunohistochemistry) PMID:15749083
- Aff3: (TS22, RNA in situ) PMID:14681479
- Aff4: (TS22, RNA in situ) PMID:14681479
- Agk: (TS22, RNA in situ) PMID:14681479
- Agpat2: (TS22, RNA in situ) PMID:14681479
- Agpat3 (1-acylglycerol-3-phosphate O-acyltransferase 3): (TS22, RNA in situ) PMID:14681479
- Agpat5: (TS22, RNA in situ) PMID:14681479
- Agtr2: (TS22, RT-PCR) PMID:24288149
- Ahcy: (TS22, RNA in situ) PMID:14681479
- Ahcyl1: (TS22, RNA in situ) PMID:14681479
- Ahcyl2: (TS22, RNA in situ) PMID:14681479
- Aimp1: (TS25, RNA in situ) PMID:9770485; (TS22, immunohistochemistry) PMID:10878614; 5 more
- Ak2 (adenylate kinase 2): (TS22, RNA in situ) PMID:14681479
- Ak3 (adenylate kinase 3): (TS22, RNA in situ) PMID:14681479
- Ak4: (TS22, RNA in situ) PMID:14681479
- Akap1: (TS24, RNA in situ) PMID:9065479
- Akap8: (TS22, RNA in situ) PMID:14681479
- Akp3: (TS28, RT-PCR) PMID:2133555
- Akr1a1: (TS28, northern) PMID:10842086; (TS22, RNA in situ) PMID:14681479
- Akr1b1: (TS22, RNA in situ) PMID:14681479
- Akr1c6: (TS22, RNA in situ) PMID:14681479
- Aldh18a1 (aldehyde dehydrogenase 18 family, member A1): (TS22, RNA in situ) PMID:14681479
- Aldh1a1: (TS22, RNA in situ) PMID:14681479; (TS28, northern) PMID:9166904
- Aldh1a2: (TS22, RNA in situ) PMID:14681479
- Aldh1a3: (TS22, RNA in situ) PMID:14681479
- Aldh1b1: (TS22, RNA in situ) PMID:14681479
- Aldh1l1: (TS22, RNA in situ) PMID:14681479
- Aldh2 (aldehyde dehydrogenase 2, mitochondrial): (TS22, RNA in situ) PMID:14681479
- Aldh3a2: (TS22, RNA in situ) PMID:14681479
- Aldh4a1: (TS22, RNA in situ) PMID:14681479
- Aldh7a1: (TS22, RNA in situ) PMID:14681479
- Aldh9a1: (TS22, RNA in situ) PMID:14681479
- Aldoa: (TS22, RNA in situ) PMID:14681479; (TS22, RNA in situ) PMID:17626619
- Aldob: (TS22, RNA in situ) PMID:14681479; (TS22, RNA in situ) PMID:17626619
- Aldoc: (TS22, RNA in situ) PMID:17626619
- Alg2: (TS22, RNA in situ) PMID:14681479
- Alg8: (TS22, RNA in situ) PMID:14681479
- Alk: (TS23, immunohistochemistry) PMID:16458083; (TS22, immunohistochemistry) PMID:16458083; 2 more
- Alkbh5 (alkB homolog 5, RNA demethylase): (TS26, RT-PCR) PMID:35874829; (TS26, western) PMID:35874829
- Alpi: (TS24, RT-PCR) PMID:24680895; (TS28, RT-PCR) PMID:31289197
- Alpl: (TS22, RT-PCR) PMID:18997814; (TS28, RT-PCR) PMID:31289197; 2 more
- Alppl2: (TS28, RT-PCR) PMID:31289197; (TS28, RT-PCR) PMID:2133555
- Ambp: (TS23, immunohistochemistry) PMID:12204273
- Amd1 (S-adenosylmethionine decarboxylase 1): (TS22, RNA in situ) PMID:14681479
- Amd2: (TS22, RNA in situ) PMID:14681479
- Angptl1: (TS28, RT-PCR) PMID:17676644
- Ano1: (TS22, RNA in situ) PMID:14681479
- Anp32a: (TS22, RNA in situ) PMID:14681479
- Anpep (alanyl aminopeptidase, membrane): (TS22, RNA in situ) PMID:14681479; (TS28, immunohistochemistry) PMID:17360568
- Antxr1: (TS27, RT-PCR) PMID:32244499; (TS28, RT-PCR) PMID:32244499
- Anxa11 (annexin A11): (TS22, RNA in situ) PMID:14681479
- Ap1m2: (TS24, RNA in situ) PMID:10338135
- Ap2b1: (TS22, RNA in situ) PMID:14681479
- Ap2m1: (TS22, RNA in situ) PMID:14681479
- Apbb1: (TS22, RNA in situ) PMID:14681479
- Apela: (TS27, RT-PCR) PMID:20153842; (TS22, RT-PCR) PMID:20153842; 1 more
- Apoa1: (TS23, RT-PCR) PMID:15060137; (TS25, RT-PCR) PMID:15060137; 1 more
- Apob: (TS27, northern) PMID:17983586; (TS28, RT-PCR) PMID:15265030
- Apobec3: (TS22, RNA in situ) PMID:14681479
- Apoc2: (TS28, northern) PMID:7691714
- Apoe: (TS28, RT-PCR) PMID:15265030
- App (amyloid beta precursor protein): (TS22, RNA in situ) PMID:14681479
- Aprt: (TS22, RNA in situ) PMID:14681479
- Arf3 (ARF GTPase 3): (TS22, RNA in situ) PMID:14681479
- Arg2: (TS21, RNA in situ) PMID:12049781; (TS25, RNA in situ) PMID:12049781; 2 more
- Arhgap11a: (TS22, RNA in situ) PMID:14681479
- Arhgap5: (TS22, RNA in situ) PMID:14681479; (TS22, RNA in situ) PMID:17953485
- Arhgef3: (TS23, RNA in situ) PMID:16632597
- Arid1a: (TS22, RNA in situ) PMID:14681479
- Arid1b: (TS22, RNA in situ) PMID:14681479
- Arnt: (TS21, RNA in situ) PMID:11025203; (TS21, RNA in situ) PMID:12502753; 6 more
- Arnt2: (TS21, RNA in situ) PMID:12502753; (TS25, RNA in situ) PMID:12502753; 3 more
- Art4: (TS22, RNA in situ) PMID:14681479
- Arvcf: (TS28, RT-PCR) PMID:14614146
- Asah1: (TS22, RNA in situ) PMID:14681479
- Asb4: (TS23, RT-PCR) PMID:11820791; (TS22, RNA in situ) PMID:14681479
- Ascl1: (TS23, RNA in situ) PMID:16632597; (TS22, RNA in situ) PMID:14681479
- Ascl2: (TS24, RT-PCR) PMID:24680895; (TS22, RNA in situ) PMID:14681479
- Asgr1: (TS28, RT-PCR) PMID:15939374
- Asl: (TS22, RNA in situ) PMID:14681479
- Asns: (TS22, RNA in situ) PMID:14681479
- Ass1: (TS22, RNA in situ) PMID:14681479
- Atad3a: (TS28, western) PMID:24239551
- Atf6b: (TS22, RNA in situ) PMID:14681479
- Atf7ip: (TS24, RNA in situ) PMID:10777215; (TS28, RNA in situ) PMID:10777215; 1 more
- Atf7ip2: (TS22, RT-PCR) PMID:16850184
- Atic: (TS22, RNA in situ) PMID:14681479
- Atm: (TS22, RNA in situ) PMID:14681479
- Atp1a1: (TS22, RNA in situ) PMID:14681479
- Atp1a2: (TS22, RNA in situ) PMID:14681479
- Atp1b1: (TS22, RNA in situ) PMID:14681479
- Atp2b1: (TS22, RNA in situ) PMID:14681479; (TS26, RNA in situ) PMID:10434059
- Atp2b3 (ATPase, Ca++ transporting, plasma membrane 3): (TS22, RNA in situ) PMID:14681479
- Atp5f1a: (TS22, RNA in situ) PMID:14681479
- Atp5f1c: (TS22, RNA in situ) PMID:14681479
- Atp5f1d: (TS22, RNA in situ) PMID:14681479
- Atp5mc2: (TS22, RNA in situ) PMID:14681479
- Atp5mc3 (ATP synthase membrane subunit c locus 3): (TS22, RNA in situ) PMID:14681479
- Atp5pb: (TS22, RNA in situ) PMID:14681479
- Atp5pd: (TS22, RNA in situ) PMID:14681479
- Atp5pf: (TS22, RNA in situ) PMID:14681479
- Atp6ap2: (TS24, RNA in situ) PMID:15226823
- Atp6v0a1: (TS22, RNA in situ) PMID:14681479
- Atp6v0c: (TS22, RNA in situ) PMID:14681479
- Atp6v1b2: (TS22, RNA in situ) PMID:14681479; (TS24, RNA in situ) PMID:15226823
- Atp6v1c1: (TS22, RNA in situ) PMID:14681479
- Atp6v1f: (TS22, RNA in situ) PMID:14681479
- Atp6v1g1 (ATPase, H+ transporting, lysosomal V1 subunit G1): (TS22, RNA in situ) PMID:14681479
- Atp6v1h: (TS22, RNA in situ) PMID:14681479
- Atp7b: (TS22, RNA in situ) PMID:14681479
- Atp8a1: (TS22, RNA in situ) PMID:14681479
- Atrx (ATRX, chromatin remodeler): (TS22, RNA in situ) PMID:14681479
- Atxn2: (TS28, northern) PMID:9668173
- Aurka: (TS28, northern) PMID:9205101
- Aurkaip1: (TS22, RNA in situ) PMID:14681479
- Aurkb: (TS22, RNA in situ) PMID:14681479
- Auts2: (TS22, RNA in situ) PMID:14681479
- Axin2 (axin 2): (TS26, RT-PCR) PMID:35874829; (TS25, RT-PCR) PMID:19394326; 4 more
- B3galnt1: (TS22, RNA in situ) PMID:14681479
- B3gnt3: (TS22, RNA in situ) PMID:14681479
- B3gnt5: (TS22, RNA in situ) PMID:14681479
- B3gnt7: (TS22, RNA in situ) PMID:14681479
- B4galnt1: (TS22, RNA in situ) PMID:14681479
- B4galt1: (TS22, RNA in situ) PMID:14681479
- B4galt6: (TS22, RNA in situ) PMID:14681479
- Bach1: (TS28, northern) PMID:8887638
- Bambi (BMP and activin membrane-bound inhibitor): (TS22, RNA in situ) PMID:14681479
- Barx1: (TS25, RT-PCR) PMID:26057579; (TS21, RT-PCR) PMID:26057579
- Barx2: (TS28, RT-PCR) PMID:16971476; (TS25, RT-PCR) PMID:16971476
- Bcat2: (TS22, RNA in situ) PMID:14681479
- Bckdha: (TS22, RNA in situ) PMID:14681479
- Bckdhb: (TS22, RNA in situ) PMID:14681479
- Bcl11a: (TS28, RT-PCR) PMID:10757802
- Bcr: (TS28, RT-PCR) PMID:14614146
- Bdh1: (TS22, RNA in situ) PMID:14681479
- Bdnf: (TS22, RNA in situ) PMID:17953485
- Bdp1: (TS22, RNA in situ) PMID:14681479
- Betalinc1: (TS23, RT-PCR) PMID:26944677
- Bex1 (brain expressed X-linked 1): (TS21, RT-PCR) PMID:25143383
- Bex2: (TS21, knock-in reporter) PMID:25143383; (TS21, RT-PCR) PMID:25143383
- Bex3: (TS21, RT-PCR) PMID:25143383
- Bex4: (TS21, RT-PCR) PMID:25143383
- Bhlhe40: (TS28, northern) PMID:17502421
- Birc5: (TS24, RNA in situ) PMID:15226823; (TS22, RNA in situ) PMID:14681479
- Bloc1s2: (TS27, western) PMID:27719760
- Bmi1: (TS28, western) PMID:9571155; (TS22, RNA in situ) PMID:14681479
- Bmp1: (TS24, RNA in situ) PMID:8174772
- Bmp4: (TS22, RNA in situ) PMID:14681479
- Bmp7: (TS25, knock-in reporter) PMID:19159697
- Bmp8a: (TS28, northern) PMID:9070944; (TS28, RT-PCR) PMID:9070944
- Bmpr1a: (TS22, RNA in situ) PMID:14681479
- Bmx: (TS20, RNA in situ) PMID:11382770
- Bnip3: (TS26, western) PMID:40025034
- Bnip3l: (TS26, western) PMID:40025034; (TS22, RNA in situ) PMID:14681479
- Boc (BOC cell adhesion associated, oncogene regulated): (TS25, RNA in situ) PMID:11891987; (TS23, RNA in situ) PMID:11891987; 1 more
- Brca1: (TS22, RNA in situ) PMID:14681479; (TS21, RNA in situ) PMID:11170347
- Brk1: (TS28, northern) PMID:20861187; (TS28, knock-in reporter) PMID:20861187
- Brpf3: (TS24, knock-in reporter) PMID:26677226
- Brwd1: (TS22, RNA in situ) PMID:14681479
- Bsg: (TS21, RNA in situ) PMID:9639355
- Btbd17: (TS24, RNA in situ) PMID:15226823
- Btbd18: (TS28, RT-PCR) PMID:28292424
- Btf3: (TS22, RNA in situ) PMID:14681479
- Btf3l4: (TS22, RNA in situ) PMID:14681479
- Btg2: (TS27, northern)
- Bub1: (TS22, RNA in situ) PMID:14681479
- Bub1b: (TS22, RNA in situ) PMID:14681479
- Bysl: (TS28, RT-PCR) PMID:17242206
- C030037D09Rik: (TS28, RT-PCR) PMID:29716997
- C1galt1: (TS22, RNA in situ) PMID:14681479
- C920021L13Rik: (TS28, RT-PCR) PMID:29716997
- Ca1 (carbonic anhydrase 1): (TS25, RT-PCR) PMID:16971476; (TS18, RT-PCR) PMID:16971476; 2 more
- Ca12 (carbonic anhydrase 12): (TS22, RNA in situ) PMID:14681479; (TS19, immunohistochemistry) PMID:16719910; 2 more
- Ca15: (TS22, RNA in situ) PMID:14681479
- Ca2: (TS22, RNA in situ) PMID:14681479
- Ca3: (TS22, RNA in situ) PMID:14681479
- Ca8: (TS22, RNA in situ) PMID:14681479; (TS22, RNA in situ) PMID:17626619
- Ca9: (TS20, immunohistochemistry) PMID:16719910; (TS21, immunohistochemistry) PMID:16719910; 1 more
- Cacna1h: (TS20, RNA in situ) PMID:12060068; (TS23, RNA in situ) PMID:12060068
- Cacng4: (TS24, RNA in situ) PMID:15226823
- Cad: (TS22, RNA in situ) PMID:14681479
- Cadm1: (TS28, RNA in situ) PMID:15226823; (TS23, RNA in situ) PMID:16632597
- Cadm3: (TS23, RNA in situ) PMID:15939374; (TS20, RNA in situ) PMID:15939374
- Calca: (TS25, immunohistochemistry) PMID:8565843
- Calcb: (TS22, RNA in situ) PMID:14681479
- Calm1: (TS22, RNA in situ) PMID:14681479
- Calm2: (TS22, RNA in situ) PMID:14681479
- Calm3: (TS22, RNA in situ) PMID:14681479
- Camk2g: (TS22, RNA in situ) PMID:14681479; (TS24, RT-PCR) PMID:40602408
- Cant1 (calcium activated nucleotidase 1): (TS22, RNA in situ) PMID:14681479
- Canx: (TS27, RT-PCR) PMID:18528784; (TS23, RT-PCR) PMID:18528784
- Carmn: (TS28, RT-PCR) PMID:34694145; (TS28, knock-in reporter) PMID:34694145
- Cars1: (TS22, RNA in situ) PMID:14681479
- Cartpt: (TS27, RNA in situ) PMID:16632597; (TS23, RNA in situ) PMID:16632597
- Cask: (TS22, RNA in situ) PMID:14681479
- Casp3: (TS21, immunohistochemistry) PMID:19235728
- Cbfb: (TS22, RNA in situ) PMID:14681479
- Cbr1: (TS22, RNA in situ) PMID:14681479
- Cbx1: (TS28, northern); (TS22, RNA in situ) PMID:14681479
- Cbx2: (TS21, RNA in situ) PMID:9312051; (TS28, western) PMID:9571155
- Cbx3 (chromobox 3): (TS28, northern)
- Cbx5: (TS22, RNA in situ) PMID:14681479
- Ccdc126: (TS24, RNA in situ) PMID:15226823
- Ccdc80: (TS27, northern) PMID:15325258; (TS25, northern) PMID:15325258
- Cck (cholecystokinin): (TS21, RNase protection) PMID:2011497; (TS24, RNase protection) PMID:2011497; 3 more
- Cckar: (TS22, RT-PCR) PMID:10860839; (TS23, RT-PCR) PMID:10860839
- Cckbr: (TS23, RT-PCR) PMID:10860839; (TS22, RT-PCR) PMID:10860839
- Ccm2: (TS22, RNA in situ) PMID:16455310
- Ccn1: (TS22, RNA in situ) PMID:14681479
- Ccn2: (TS21, immunohistochemistry) PMID:10595311; (TS22, RNA in situ) PMID:12712324; 2 more
- Ccn5: (TS22, RT-PCR) PMID:18481203
- Ccna2: (TS22, RNA in situ) PMID:14681479; (TS20, RT-PCR) PMID:15809042
- Ccnb1: (TS28, northern) PMID:1280449
- Ccnb2: (TS28, northern) PMID:8375336
- Ccnd1: (TS28, northern) PMID:9052931
- Ccnd2: (TS22, RNA in situ) PMID:14681479
- Ccnd3: (TS28, northern) PMID:9052931
- Ccndbp1: (TS28, northern) PMID:9186056; (TS24, RNA in situ) PMID:17256742
- Ccng1: (TS28, northern) PMID:8626390
- Ccnl2: (TS22, RNA in situ) PMID:14681479
- Cd164: (TS28, northern) PMID:10491205
- Cd1d1: (TS27, RT-PCR) PMID:10836253
- Cd2ap: (TS28, western) PMID:18177421
- Cd38: (TS22, RNA in situ) PMID:14681479
- Cd4: (TS24, immunohistochemistry) PMID:11238592; (TS23, immunohistochemistry) PMID:11238592
- Cd63: (TS24, RNA in situ) PMID:15226823
- Cd81 (CD81 antigen): (TS22, RNA in situ) PMID:14681479
- Cd99: (TS28, immunohistochemistry) PMID:15978751
- Cda: (TS22, RNA in situ) PMID:14681479
- Cdc25c: (TS28, northern) PMID:7601309
- Cdc42: (TS27, immunohistochemistry) PMID:31410202
- Cdc45: (TS28, RT-PCR) PMID:14614146
- Cdc73: (TS28, RT-PCR) PMID:18212049; (TS28, western) PMID:18212049
- Cdca5: (TS22, RNA in situ) PMID:14681479
- Cdca7: (TS22, RNA in situ) PMID:14681479
- Cdh1 (cadherin 1): (TS25, western) PMID:6604915; (TS22, RNA in situ) PMID:14681479; 14 more
- Cdh10: (TS22, RNA in situ) PMID:14681479
- Cdh11: (TS22, RNA in situ) PMID:14681479
- Cdh17: (TS21, immunohistochemistry) PMID:11376485; (TS22, immunohistochemistry) PMID:11376485; 4 more
- Cdh19 (cadherin 19, type 2): (TS22, RNA in situ) PMID:14681479
- Cdh2: (TS23, RNA in situ) PMID:16632597; (TS22, RNA in situ) PMID:14681479
- Cdh3: (TS22, immunohistochemistry) PMID:3539943; (TS22, RNA in situ) PMID:14681479; 1 more
- Cdh5: (TS22, RNA in situ) PMID:14681479
- Cdh6: (TS22, RNA in situ) PMID:14681479
- Cdk1: (TS22, RNA in situ) PMID:14681479
- Cdk14: (TS22, RNA in situ) PMID:14681479
- Cdk16: (TS28, northern) PMID:1437147
- Cdk18: (TS28, northern) PMID:1437147
- Cdk4: (TS22, RNA in situ) PMID:14681479; (TS28, northern) PMID:9052931
- Cdk5: (TS22, RNA in situ) PMID:14681479
- Cdk5r1: (TS22, RNA in situ) PMID:14681479
- Cdkn1a: (TS22, RNA in situ) PMID:14681479; (TS28, northern) PMID:7774811
- Cdkn1c: (TS22, RNA in situ) PMID:14681479; (TS28, knock-in reporter) PMID:28196404
- Cdon: (TS21, RNA in situ) PMID:10974670
- Cds1: (TS22, RNA in situ) PMID:14681479
- Cdx1: (TS26, immunohistochemistry) PMID:11040183; (TS28, northern) PMID:2905686; 2 more
- Cdx2: (TS26, immunohistochemistry) PMID:11040183; (TS26, immunohistochemistry) PMID:30745430; 13 more
- Ceacam1: (TS26, RNA in situ) PMID:2133556; (TS26, northern) PMID:2133556; 4 more
- Cebpz: (TS28, RT-PCR) PMID:8604343
- Cenpf: (TS24, northern) PMID:10373470; (TS22, RNA in situ) PMID:14681479
- Cenpu: (TS27, RNA in situ) PMID:23724000; (TS23, RNA in situ) PMID:23724000; 1 more
- Cep295nl: (TS22, RNA in situ) PMID:16985004; (TS24, RNA in situ) PMID:16985004
- Cep43 (centrosomal protein 43): (TS22, knock-in reporter) PMID:29982567
- Cerk: (TS22, RNA in situ) PMID:14681479
- Cert1: (TS22, RNA in situ) PMID:14681479
- Cfap410: (TS22, RNA in situ) PMID:14681479
- Cftr: (TS28, RT-PCR) PMID:1377165; (TS28, northern) PMID:1377165
- Chaf1b: (TS22, RNA in situ) PMID:14681479
- Chat: (TS22, RNA in situ) PMID:14681479
- Chd2 (chromodomain helicase DNA binding protein 2): (TS22, RNA in situ) PMID:14681479; (TS28, RT-PCR) PMID:16810678
- Chek1: (TS23, northern) PMID:9278511
- Chga: (TS26, immunohistochemistry) PMID:19394326; (TS26, immunohistochemistry) PMID:23266329
- Chka: (TS24, RNA in situ) PMID:15226823
- Chkb: (TS22, RNA in situ) PMID:14681479
- Chodl: (TS22, RNA in situ) PMID:14681479
- Chpt1: (TS22, RNA in situ) PMID:14681479
- Chrd: (TS22, RNA in situ) PMID:14681479
- Chrm3: (TS22, RNA in situ) PMID:14681479
- Chrna3: (TS19, RT-PCR) PMID:25948261; (TS22, RT-PCR) PMID:25948261
- Chrna4: (TS22, RT-PCR) PMID:25948261; (TS22, RNA in situ) PMID:17953485; 2 more
- Chrna7: (TS19, RT-PCR) PMID:25948261; (TS22, RT-PCR) PMID:25948261
- Chrnb2: (TS19, RT-PCR) PMID:25948261; (TS22, RT-PCR) PMID:25948261; 1 more
- Chrnb3: (TS24, RNA in situ) PMID:15226823
- Chrnb4: (TS19, RT-PCR) PMID:25948261; (TS22, RT-PCR) PMID:25948261; 2 more
- Chst11: (TS22, RNA in situ) PMID:14681479
- Chst12: (TS22, RNA in situ) PMID:14681479
- Chst15: (TS22, RNA in situ) PMID:14681479
- Chst2: (TS28, northern) PMID:9712885; (TS22, RNA in situ) PMID:14681479
- Cited2: (TS22, RNA in situ) PMID:14681479
- Ckb: (TS22, RNA in situ) PMID:14681479; (TS22, RNA in situ) PMID:10417818
- Ckm: (TS22, RNA in situ) PMID:14681479
- Ckmt1: (TS22, RNA in situ) PMID:14681479
- Clca3a1 (chloride channel accessory 3A1): (TS25, RNA in situ) PMID:19210762
- Cldn13: (TS28, RT-PCR) PMID:20844758
- Cldn24: (TS28, RT-PCR) PMID:21276448
- Cldn25: (TS26, RT-PCR) PMID:26729464
- Cldn3: (TS28, RT-PCR) PMID:20844758; (TS28, RT-PCR) PMID:21276448
- Cldn4: (TS28, RT-PCR) PMID:20844758
- Cldn5 (claudin 5): (TS28, RT-PCR) PMID:14614146
- Cldn8: (TS22, RNA in situ) PMID:14681479
- Cldnd1 (claudin domain containing 1): (TS28, RT-PCR) PMID:21276448
- Clec2d: (TS23, RNA in situ) PMID:11278931; (TS23, immunohistochemistry) PMID:11278931
- Clip3 (CAP-GLY domain containing linker protein 3): (TS26, western) PMID:23482493
- Cln8: (TS21, RNA in situ) PMID:15826318; (TS25, RNA in situ) PMID:15826318; 1 more
- Clock: (TS22, RNA in situ) PMID:14681479
- Clstn1: (TS24, RNA in situ) PMID:15226823
- Clu: (TS22, RNA in situ) PMID:14681479
- Clybl: (TS22, RNA in situ) PMID:14681479
- Cmas: (TS22, RNA in situ) PMID:14681479
- Cnbp: (TS20, RNA in situ)
- Cnih1: (TS22, RNA in situ) PMID:14681479
- Cnn1 (calponin 1): (TS25, RT-PCR) PMID:26057579; (TS28, RNase protection) PMID:8636144; 1 more
- Cnnm2: (TS26, western) PMID:28033128; (TS26, western) PMID:33859252
- Cnot1: (TS22, RNA in situ) PMID:14681479
- Cnot6 (CCR4-NOT transcription complex, subunit 6): (TS22, RNA in situ) PMID:14681479
- Cnr1: (TS22, RNA in situ) PMID:14681479
- Cntf: (TS22, RNA in situ) PMID:14681479; (TS22, RNA in situ) PMID:17953485
- Cntn1: (TS22, RNA in situ) PMID:14681479
- Cntn3: (TS22, RNA in situ) PMID:14681479
- Coasy: (TS28, northern) PMID:11980892
- Col11a1: (TS26, RT-PCR) PMID:8563024; (TS26, RT-PCR) PMID:8530046; 2 more
- Col15a1: (TS28, RT-PCR) PMID:15121863
- Col18a1: (TS22, RNA in situ) PMID:14681479
- Col19a1: (TS26, RT-PCR) PMID:9202028
- Col1a1: (TS23, RT-PCR) PMID:29196262; (TS20, RNA in situ) PMID:8785585; 3 more
- Col1a2: (TS21, RNA in situ) PMID:8785585; (TS20, RNA in situ) PMID:8785585; 1 more
- Col2a1: (TS23, RT-PCR) PMID:29196262; (TS24, RNA in situ) PMID:9119111; 1 more
- Col4a1: (TS22, RNA in situ) PMID:14681479
- Col5a1: (TS26, northern) PMID:9582436; (TS28, northern) PMID:15579311; 1 more
- Col6a1: (TS20, RT-PCR) PMID:29196262; (TS22, RNA in situ) PMID:14681479; 7 more
- Col6a2: (TS22, RT-PCR) PMID:29196262; (TS19, RT-PCR) PMID:29196262; 4 more
- Col6a3: (TS20, RT-PCR) PMID:29196262; (TS28, RT-PCR) PMID:15121863; 4 more
- Col6a4: (TS19, RT-PCR) PMID:29196262; (TS22, RT-PCR) PMID:29196262; 4 more
- Col6a5 (collagen, type VI, alpha 5): (TS27, RT-PCR) PMID:18276594
- Col6a6: (TS27, RT-PCR) PMID:18276594
- Comt: (TS28, RT-PCR) PMID:14614146; (TS22, RNA in situ) PMID:14681479
- Copg1: (TS22, RNA in situ) PMID:14681479
- Cops2: (TS22, RNA in situ) PMID:14681479
- Coro6: (TS28, RT-PCR) PMID:25313962
- Cox4i1: (TS22, RNA in situ) PMID:14681479
- Cox4i2: (TS22, RNA in situ) PMID:14681479
- Cox5a: (TS22, RNA in situ) PMID:14681479
- Cox5b (cytochrome c oxidase subunit 5B): (TS22, RNA in situ) PMID:14681479
- Cox5b-ps: (TS22, RNA in situ) PMID:14681479
- Cox6a1: (TS22, RNA in situ) PMID:14681479
- Cox6b1: (TS22, RNA in situ) PMID:14681479
- Cox6c: (TS22, RNA in situ) PMID:14681479
- Cox7a2 (cytochrome c oxidase subunit 7A2): (TS22, RNA in situ) PMID:14681479
- Cox7a2l (cytochrome c oxidase subunit 7A2 like): (TS22, RNA in situ) PMID:14681479
- Cox7b: (TS22, RNA in situ) PMID:14681479
- Cox7b2: (TS28, RT-PCR) PMID:34326397
- Cox7c: (TS22, RNA in situ) PMID:14681479
- Cox8a: (TS22, RNA in situ) PMID:14681479
- Cox8c: (TS28, RT-PCR) PMID:34326397
- Coxfa4 (cytochrome c oxidase associated subunit FA4): (TS22, RNA in situ) PMID:14681479
- Cpd (carboxypeptidase D): (TS22, RNA in situ) PMID:14681479
- Cpe: (TS22, RNA in situ) PMID:14681479
- Cps1: (TS22, RNA in situ) PMID:14681479
- Cpt1a: (TS22, RNA in situ) PMID:14681479
- Cpt1c: (TS22, RNA in situ) PMID:14681479
- Cpt2: (TS22, RNA in situ) PMID:14681479
- Cpxm1: (TS22, RNA in situ) PMID:14681479
- Cpz: (TS23, immunohistochemistry) PMID:11287206; (TS22, RNA in situ) PMID:14681479
- Crabp1: (TS20, RT-PCR) PMID:15809042
- Crb1: (TS28, RT-PCR) PMID:14684155
- Crip2: (TS25, RT-PCR) PMID:26057579
- Crk: (TS28, western) PMID:7478571; (TS27, western) PMID:7478571
- Crkl: (TS27, western) PMID:7478571; (TS28, western) PMID:7478571; 1 more
- Crls1 (cardiolipin synthase 1): (TS22, RNA in situ) PMID:14681479
- Crmp1: (TS23, RNA in situ) PMID:16632597
- Crot (carnitine O-octanoyltransferase): (TS22, RNA in situ) PMID:28335007
- Crx: (TS28, RT-PCR) PMID:15703187
- Cryl1: (TS22, RNA in situ) PMID:14681479
- Cryzl1: (TS22, RNA in situ) PMID:14681479
- Cs: (TS22, RNA in situ) PMID:17626619; (TS22, RNA in situ) PMID:14681479
- Csf1: (TS24, northern) PMID:8691066; (TS27, northern) PMID:8691066; 1 more
- Csgalnact1: (TS22, RNA in situ) PMID:14681479
- Csl: (TS22, RNA in situ) PMID:14681479; (TS22, RNA in situ) PMID:17626619
- Csnk1e (casein kinase 1, epsilon): (TS22, RNA in situ) PMID:14681479
- Csnk2a1: (TS22, RNA in situ) PMID:14681479; (TS23, RNA in situ) PMID:8184654
- Csnk2a2: (TS22, RNA in situ) PMID:14681479
- Csnk2b (casein kinase 2, beta polypeptide): (TS23, immunohistochemistry) PMID:8184654; (TS24, RNA in situ) PMID:8184654; 1 more
- Csrnp3 (cysteine-serine-rich nuclear protein 3): (TS27, RT-PCR) PMID:18291095
- Csrp1: (TS22, RNA in situ) PMID:14681479
- Cstb: (TS22, RNA in situ) PMID:14681479
- Ctnna1 (catenin alpha 1): (TS22, RNA in situ) PMID:14681479
- Ctnna2: (TS22, RNA in situ) PMID:14681479
- Ctnnb1: (TS23, immunohistochemistry) PMID:11376485; (TS22, immunohistochemistry) PMID:11376485; 1 more
- Ctnnd1: (TS28, northern) PMID:1334250
- Ctps1: (TS22, RNA in situ) PMID:14681479
- Ctps2 (cytidine 5'-triphosphate synthase 2): (TS22, RNA in situ) PMID:14681479
- Ctsa: (TS22, RNA in situ) PMID:14681479
- Ctsk: (TS28, northern) PMID:8814310
- Ctxnd1: (TS28, RT-PCR) PMID:29716997
- Cul1: (TS28, western) PMID:10531039
- Cux1 (cut-like homeobox 1): (TS22, RNA in situ) PMID:14681479
- Cxcl12: (TS24, immunohistochemistry) PMID:18648536; (TS28, RT-PCR) PMID:18648536; 1 more
- Cyc1: (TS22, RNA in situ) PMID:14681479
- Cyfip1: (TS26, western) PMID:30687000; (TS27, western) PMID:30687000; 2 more
- Cyfip2 (cytoplasmic FMR1 interacting protein 2): (TS26, western) PMID:30687000; (TS27, RT-PCR) PMID:30687000; 2 more
- Cyp17a1: (TS26, immunohistochemistry) PMID:7588260; (TS24, immunohistochemistry) PMID:7588260
- Cyp1b1: (TS22, RNA in situ) PMID:14681479
- Cyp26b1: (TS22, RNA in situ) PMID:14681479
- Cyp2b10: (TS28, RT-PCR) PMID:22154759
- Cyp2j6: (TS22, RNA in situ) PMID:14681479
- Cyp3a11: (TS22, RNA in situ) PMID:14681479; (TS28, RT-PCR) PMID:22154759; 2 more
- Cyp4a14: (TS28, RT-PCR) PMID:22154759; (TS25, RT-PCR) PMID:22154759; 1 more
- Cyp4f13: (TS22, RNA in situ) PMID:14681479
- Cyp51: (TS22, RNA in situ) PMID:14681479
- Cyp7b1: (TS22, RNA in situ) PMID:14681479
- Cytl1: (TS28, RT-PCR) PMID:32736681
- D630008O14Rik: (TS28, RT-PCR) PMID:29716997
- D630024D03Rik (RIKEN cDNA D630024D03 gene): (TS28, RT-PCR) PMID:29716997
- D630029K05Rik: (TS28, RT-PCR) PMID:29716997
- Daam1: (TS20, RNA in situ) PMID:15533824; (TS22, RNA in situ) PMID:15533824
- Dab1: (TS22, RNA in situ) PMID:14681479
- Dancr: (TS28, RT-PCR) PMID:24939938; (TS20, RT-PCR) PMID:24939938
- Dap3: (TS28, northern) PMID:11017876; (TS25, RNA in situ) PMID:11017876
- Dars1: (TS22, RNA in situ) PMID:14681479
- Dars2: (TS22, RNA in situ) PMID:14681479
- Dazap1: (TS22, RNA in situ) PMID:14681479
- Dbh: (TS22, RNA in situ) PMID:14681479
- Dbt: (TS22, RNA in situ) PMID:14681479
- Dclk2: (TS22, RNA in situ) PMID:14681479
- Dcn: (TS23, RT-PCR) PMID:11820791; (TS22, RNA in situ) PMID:14681479
- Dctd: (TS22, RNA in situ) PMID:14681479
- Dcx: (TS23, RNA in situ) PMID:16632597
- Ddc: (TS22, RNA in situ) PMID:14681479
- Ddost: (TS22, RNA in situ) PMID:14681479
- Ddx3x: (TS22, RNA in situ) PMID:14681479
- Ddx5: (TS22, RNA in situ) PMID:14681479
- Defa1: (TS25, RT-PCR) PMID:15809042
- Defa29: (TS24, RT-PCR) PMID:24680895
- Degs1: (TS22, RNA in situ) PMID:14681479
- Des: (TS28, western) PMID:9636077
- Desi2: (TS28, western) PMID:23567336
- Dgat2: (TS22, RNA in situ) PMID:14681479
- Dgcr2 (DiGeorge syndrome critical region gene 2): (TS28, RT-PCR) PMID:14614146
- Dgcr6 (DiGeorge syndrome critical region gene 6): (TS28, RT-PCR) PMID:14614146
- Dgcr8 (DGCR8, microprocessor complex subunit): (TS28, RT-PCR) PMID:14614146
- Dgka: (TS22, RNA in situ) PMID:14681479
- Dgkg: (TS22, RNA in situ) PMID:14681479
- Dgkq: (TS22, RT-PCR) PMID:24079595
- Dgkz: (TS22, RNA in situ) PMID:14681479
- Dhcr24: (TS22, RNA in situ) PMID:14681479
- Dhfr: (TS22, RNA in situ) PMID:14681479
- Dio3os: (TS27, RT-PCR) PMID:16309881
- Dip2b: (TS28, western) PMID:32153366
- Diras2: (TS24, RNA in situ) PMID:15226823
- Dkk4 (dickkopf WNT signaling pathway inhibitor 4): (TS22, RNA in situ) PMID:14681479
- Dlat: (TS22, RNA in situ) PMID:14681479
- Dld (dihydrolipoamide dehydrogenase): (TS22, RNA in situ) PMID:17626619; (TS22, RNA in situ) PMID:14681479
- Dlk1: (TS22, RNA in situ) PMID:14681479; (TS24, immunohistochemistry) PMID:30888503
- Dlk2: (TS24, RNA in situ) PMID:30888503
- Dll1: (TS22, RNA in situ) PMID:14681479
- Dll4: (TS28, knock-in reporter) PMID:15923152; (TS24, knock-in reporter) PMID:15923152
- Dlst: (TS22, RNA in situ) PMID:17626619; (TS22, RNA in situ) PMID:14681479
- Dlx1: (TS23, RNA in situ) PMID:16632597; (TS22, RNA in situ) PMID:14681479
